Organism: Candida tropicalis MYA-3404
Source: Gene Ontology annotations
Aspect: biological process
Evidence codes: IEA electronic annotation

Genes annotated directly (3):
- CPH1 (homeodomain family transcription factor): acts upstream of or within, IEA
- NGS1 (Ngs1p): acts upstream of or within, IEA
- SSY1 (Ssy1p): acts upstream of or within, IEA

Further genes annotated to more specific terms (9):
- CTRG_01933 (uncharacterized protein)
- CTRG_03606 (uncharacterized protein)
- GAL4 (galactose-responsive transcription factor)
- MIG1 (transcription factor)
- PDC2 (Pdc2p)
- REP1 (Rep1p)
- RTG1 (Rtg1p)
- RTG3 (Rtg3p)
- TYE7 (regulatory transcription factor TYE7)

GO term: cellular response to nutrient
Any process that results in a change in state or activity of a cell (in terms of movement, secretion, enzyme production, gene expression, etc.) as a result of a nutrient stimulus.
Identifier: GO:0031670
Parent terms: is a response to nutrient; is a cellular response to nutrient levels; is a cellular response to chemical stimulus
Child terms with annotated genes: carbon catabolite regulation of transcription (8); cellular response to vitamin (1)
